Organism: Homo sapiens
Source: miEAA, GO Annotations indirect mature

microRNAs (5):
- hsa-miR-124-3p
- hsa-miR-155-5p
- hsa-miR-26b-5p
- hsa-miR-34a-5p
- hsa-miR-410-3p

microRNA set: regulation of renal sodium excretion (GO:0035813)
